# GOBP_MATERNAL_TO_ZYGOTIC_TRANSITION_OF_GENE_EXPRESSION

Organism: Mus musculus
Source: MSigDB 2026.2.Mm, GO biological process

maternal-to-zygotic transition of gene expression

Members (8):
- Nr5a2 (nuclear receptor subfamily 5, group A, member 2)
- Btg4 (BTG anti-proliferation factor 4)
- Obox7 (oocyte specific homeobox 7)
- Obox3 (oocyte specific homeobox 3)
- Pabpn1l (poly(A)binding protein nuclear 1-like)
- Obox5 (oocyte specific homeobox 5)
- Obox1 (oocyte specific homeobox 1)
- Lsm14b (LSM family member 14B)

Exact source: GO:0160021
